Organism: Mus musculus
Source: Mouse Genome Informatics, Mammalian Phenotype annotations of single-gene genotypes

Genes whose perturbation gives this phenotype (5):
- Lipa (lipase A, lysosomal acid type): Lipa<tm1Hodu>/Lipa<tm1Hodu> PMID:11290820
- Pparg (peroxisome proliferator activated receptor gamma): Pparg<tm2(tTA)Yba>/Pparg<+> PMID:17921248
- Opn3 (opsin 3): Opn3<tm2b(EUCOMM)Wtsi>/Opn3<tm2b(EUCOMM)Wtsi> PMID:31968245
- Fgf21 (fibroblast growth factor 21): Fgf21<tm1Nit>/Fgf21<tm1Nit> PMID:19589869
- Tlr2 (toll-like receptor 2): Tlr2<tm1Aki>/Tlr2<tm1Aki> PMID:19841034

Further genes annotated to more specific terms (96):
- Abhd6 (abhydrolase domain containing 6)
- Adcy3 (adenylate cyclase 3)
- Adgra1 (adhesion G protein-coupled receptor A1)
- Agpat2 (1-acylglycerol-3-phosphate O-acyltransferase 2)
- Agtr2 (angiotensin II receptor, type 2)
- Aida (axin interactor, dorsalization associated)
- Akr1b7 (aldo-keto reductase family 1, member B7)
- Alkal2 (ALK and LTK ligand 2)
- Apmap (adipocyte plasma membrane associated protein)
- Apol6 (apolipoprotein L 6)
- Arrdc3 (arrestin domain containing 3)
- Arv1 (ARV1 homolog, fatty acid homeostasis modulator)
- Asap1 (ArfGAP with SH3 domain, ankyrin repeat and PH domain1)
- Bmal1 (basic helix-loop-helix ARNT like 1)
- Bscl2 (BSCL2 lipid droplet biogenesis associated, seipin)
- C2cd5 (C2 calcium-dependent domain containing 5)
- Ccdc3 (coiled-coil domain containing 3)
- Ccdc92 (coiled-coil domain containing 92)
- Ccny (cyclin Y)
- Ces1d (carboxylesterase 1D)
- Ces1g (carboxylesterase 1G)
- Cidea (cell death-inducing DNA fragmentation factor, alpha subunit-like effector A)
- Clstn3 (calsyntenin 3)
- Cmklr2 (chemerin chemokine-like receptor 2)
- Cnot3 (CCR4-NOT transcription complex, subunit 3)
- Coprs (coordinator of PRMT5, differentiation stimulator)
- Creb3 (cAMP responsive element binding protein 3)
- Crtc3 (CREB regulated transcription coactivator 3)
- Cyp4x1 (cytochrome P450, family 4, subfamily x, polypeptide 1)
- Ehd2 (EH-domain containing 2)
- Enpp1 (ectonucleotide pyrophosphatase/phosphodiesterase 1)
- Epg5 (ectopic P-granules 5 autophagy tethering factor)
- Eprs1 (glutamyl-prolyl-tRNA synthetase 1)
- Esr1 (estrogen receptor 1 (alpha))
- Esrra (estrogen related receptor, alpha)
- Fam13a (family with sequence similarity 13, member A)
- Fcor (Foxo1 corepressor)
- Ffar4 (free fatty acid receptor 4)
- Fgl1 (fibrinogen-like protein 1)
- Fmo5 (flavin containing monooxygenase 5)
- Foxa3 (forkhead box A3)
- Foxo6 (forkhead box O6)
- Fto (FTO alpha-ketoglutarate dependent dioxygenase)
- G0s2 (G0/G1 switch gene 2)
- Hdc (histidine decarboxylase)
- Hif1an (hypoxia-inducible factor 1, alpha subunit inhibitor)
- Lep (leptin)
- Lepr (leptin receptor)
- Lgals12 (lectin, galactose binding, soluble 12)
- Lncenc1 (long non-coding RNA, embryonic stem cells expressed 1)
- Lnpep (leucyl/cystinyl aminopeptidase)
- Lyplal1 (lysophospholipase-like 1)
- Maf1 (MAF1 homolog, negative regulator of RNA polymerase III)
- Mc3r (melanocortin 3 receptor)
- Mfsd2a (MFSD2 lysolipid transporter A, lysophospholipid)
- Mir22 (microRNA 22)
- Mir378a (microRNA 378a)
- Mirc54
- Mpzl3 (myelin protein zero-like 3)
- Mrap2 (melanocortin 2 receptor accessory protein 2)
- Ncoa3 (nuclear receptor coactivator 3)
- Ncor1 (nuclear receptor co-repressor 1)
- Ncor2 (nuclear receptor co-repressor 2)
- Nos3 (nitric oxide synthase 3, endothelial cell)
- Npr3 (natriuretic peptide receptor 3)
- Nr1h4 (nuclear receptor subfamily 1, group H, member 4)
- Nr2c2 (nuclear receptor subfamily 2, group C, member 2)
- Oma1 (OMA1 zinc metallopeptidase)
- Or12d17 (olfactory receptor family 12 subfamily D member 17)
- Pck1 (phosphoenolpyruvate carboxykinase 1, cytosolic)
- Phf2 (PHD finger protein 2)
- Pik3r1 (phosphoinositide-3-kinase regulatory subunit 1)
- Plaat3 (phospholipase A and acyltransferase 3)
- Plin1 (perilipin 1)
- Plscr3 (phospholipid scramblase 3)
- Pnliprp1 (pancreatic lipase related protein 1)
- Pon3 (paraoxonase 3)
- Ppargc1b (peroxisome proliferative activated receptor, gamma, coactivator 1 beta)
- Prdx3 (peroxiredoxin 3)
- Prkag2 (protein kinase, AMP-activated, gamma 2 non-catalytic subunit)
- Rapgef3 (Rap guanine nucleotide exchange factor (GEF) 3)
- Rbl1 (RB transcriptional corepressor like 1)
- Saa3 (serum amyloid A 3)
- Samd4 (sterile alpha motif domain containing 4)
- Serpina3c (serine (or cysteine) peptidase inhibitor, clade A, member 3C)
- Sertad2 (SERTA domain containing 2)
- Sik2 (salt inducible kinase 2)
- Snap25 (synaptosomal-associated protein 25)
- Sprtn (SprT-like N-terminal domain)
- Sra1 (steroid receptor RNA activator 1)
- Tbc1d4 (TBC1 domain family, member 4)
- Tgfb1 (transforming growth factor, beta 1)
- Trib1 (tribbles pseudokinase 1)
- Wdr13 (WD repeat domain 13)
- Zbtb22 (zinc finger and BTB domain containing 22)
- Zfp516 (zinc finger protein 516)

Phenotype: abnormal white fat cell size
anomaly in the size of fat cells with light coloration and few mitochondria
Identifier: MP:0009132
Synonyms: abnormal white adipocyte size; abnormal white lipocyte size
Parent terms: is a abnormal white fat cell morphology
Child terms with annotated genes: increased white fat cell size (33); decreased white fat cell size (68)
